GO term: thiamine pyrophosphate transmembrane transport
Species: Candida albicans SC5314
Database: Gene Ontology annotations
Description: The process in which thiamine pyrophosphate is transported across a membrane.
Identifier: GO:0030974
Synonyms: thiamin diphosphate transport; thiamin pyrophosphate transport; thiamine diphosphate transport; TPP transport
Parent terms: is a quaternary ammonium group transport; is a organophosphate ester transport; is a thiamine transmembrane transport
Aspect: biological process
Evidence codes: IBA biological aspect of ancestor

Genes annotated directly (1):
- CAALFM_C206520CA (thiamine transporter): involved in, IBA
